FOXJ1 (forkhead box J1)
Homo sapiens, ChEA3 tissue library, fibroblast

Content: genes co-expressed with the factor in samples of this tissue

Co-expressed genes (300):
NALF2 CAMSAP3 SLC2A3 B4GALNT3 FGFR4 OTX2 MMP15 ARHGEF16 PLPPR3 ENTREP2 VRTN FBN3 LSR CBX2 ALPK3 FZD5 KCNK5 PIK3R5 RCOR2 DENND1C PPP1R1A GPRIN2 MYCN MDK KIF26A
EPCAM KDF1 N4BP3 GRB7 COL9A3 LRRC37A12P SALL4 GALNT17 AIF1L AP1M2 CLDN6 F11R LAPTM4B ZIC3 PTPN6 RAB17 CRACR2B CCDC88C ZIC2 PRSS8 PDZD4 TMEFF1 LIN28A EDA ITLN2
MAL2 ADAM11 CLDN7 SALL2 ZSCAN10 FAM184A SPINT1 CACNA1B LLGL2 CBLC FOXA2 RNF44 RP11-40A7.2 IGF2BP1 CAMKV ARHGAP4 PCDH1 SMPDL3B VANGL2 CRIPTO SBK1 ALPL TMEM121B CGNL1 GAL3ST3
CNTNAP2 TENT5B CLVS2 CELSR3 NMRK2 CA7 SORL1 UGT3A2 GPC4 NBEAL2 KLHL14 TMEM125 FGFR3 COL26A1 CNMD BEND4 PROKR1 CXADR SPTBN2 PODXL SINHCAF CCDC177 PRSS50 XKR7 FOXD3
SFRP5 WNK2 LRRN1 KIF21B RASSF10 CCER2 EPHA1 LARGE2 CCKBR JPH3 CTSV RCC2 IGSF9B CUX2 PNMA3 GLDC PACSIN1 MEX3A CD24 KCNG3 TTC9 GABRB3 SLC16A1 MAP7 TCF15
RIMS4 COL9A2 SOX17 ANO9 SEMA3G LRATD2 CGN RBM47 POU4F3 GRIK5 TMEM151B IGLON5 KCNQ2 CECR2 DNMT3B MFSD6L CH17-248H7.2 LAMA1 PHF21B GFI1 TRIM71 TMC6 CXCR4 CACNA2D2 GCNT2
ADGRV1 AASS SEPHS1 NECTIN1 DIO3 PHC1 APOE LCK ESPN HSD11B2 GRID2 ATOH1 STK26 FGFR2 JPH1 RAB11FIP4 TUBB2B APOC1 PPM1H PALD1 YBX2 VASH2 SORCS1 KLHDC7A PIM2
IL17RD PRKCQ JARID2 HTR1E IQGAP2 ADRA2B KDR LHFPL4 DCAF12L1 CDC42BPG BCR SIT1 SNRPN LIN28B COL2A1 TYRO3 RBM38 KRT8 CDH3 TJP3 SOX13 COL4A6 COBL HCN4 DAZL
USP44 PPP1R16B ESRP1 NKX1-2 FAM169A FHIP1A GLT1D1 MYO3A CRYGEP UNC13A ARID3B SLC7A3 MAT1A CDK18 ADD2 ESRP2 ZBED10P SLC29A1 ARVCF AFDN IGDCC3 CDH1 ARHGAP45 PROKR2 TNFRSF8
ZFP42 TRABD2B SEMA5B MID1IP1 FGF11 CRYBG2 SYT6 DSC2 TERF1 SLC25A29 PROM1 VWDE SEMA4D EVX1 ST14 TRIM28 PRKCG KEL EOMES PTPRZ1 LPCAT1 FGF19 NXPH2 NUP210 TAFA4
GATA4 EPHX3 HIC2 SCG3 P2RY1 HTR2C FRAS1 PLEKHG4B SEMG1 WSCD1 RAB19 LAMA5 CKB SMO LRRC8B RHPN1 CHST4 PCDHA12 TC2N TUNAR BNIP3P9 PCDHA11 MBTD1 DSG2 NUDT10
LRRC61 TNFRSF11A SYT3 CPSF1P1 KIRREL2 SEMA4C NLGN4X MSX2P1 FREM2 GRIP1 GPC2 FEV IHH NLRP7 PTPN5 TBL1Y HTR7 MARCKSL1 CRIP3 NKAIN1 LOC102724560 SYNDIG1L IGSF3 ERBB2 L1TD1
